Organism: Homo sapiens
Source: ChEA3 tissue library, circulatory
Content: genes co-expressed with the factor in samples of this tissue

Co-expressed genes (300):
RP11-834C11.12, LAIR2, MTCO2P33, RP11-790I12.6, TMPRSS11CP, RP11-589N15.1, GARIN4, TRAJ4, NDUFB9P1, ZAR1L, RP11-178C3.1, PTP4A1P5, RP11-618I10.3, MRPL40P1, RP11-63A23.2, RP11-704M14.2, SMIM11P1, EFCAB14P1, RP11-164O23.5, GPR55, H2BC2P, TRAV5, RP11-622A1.1, TMPOP1, CTD-2200P10.3,
RP11-158I9.1, SETP7, SUGT1P2, RPSAP73, FCGR1CP, RP11-791G16.5, SULT6B1, OR10AA1P, RP3-477M7.5, CYCSP1, HIGD1AP14, MYBPC2, RP11-141C7.5, SSX5, AC004920.2, TPSD1, GOLGA8F, RPL37P10, CTD-2647E9.1, CTD-2057J6.2, GS1-115M3.4, CTD-2006C1.13, BAAT, DPPA5P1, CYCSP44,
RPS29P12, RPL17P11, RPL31P9, RP11-190C22.1, AGGF1P6, NRN1L, C1DP4, EIF4E2P2, GPR19, AC074338.4, RPL39P28, FRMD8P1, FOXE1, C1GALT1P1, FADS2B, TMPRSS11A, HIGD1AP3, GPATCH11P1, KLF3P1, RP11-829H16.1, RP11-331H13.1, CYCSP43, GFI1, RP6-22P16.1, BARX1,
HMGB3P18, NDUFS5P3, CTD-2309H9.4, CLPS, RP11-14K2.1, RP11-102M11.1, MRPS18CP4, KLF2P1, HMGN2P34, FCF1P7, RP11-561N12.2, TRBJ2-1, C19orf38, OR4F13P, TMEM114, HMGN2P9, RPL21P24, XTBD1P2, RP11-366M4.17, CTD-2353N24.1, ITIH4, CPA3, RP11-420K14.1, CYCSP30, RPL13AP,
RP11-156G14.6, CCL8, TRAJ32, SH3GL3, RPS19P1, CNBD2, CRLF2, RP11-68I18.2, AC009362.2, RP11-402P6.6, OR2T11, RPL37P1, FOXH1, ZNF735, RPL39P33, AC007325.1, SMIM35, RPL37P2, RP11-1217F2.1, RPS19P3, CTC-470C15.1, AC092651.1, RP13-198D9.4, FAM238A, SKAP1,
AOC1, CTD-2509G16.1, RP11-446P9.1, NEURL1, GOLGA8G, RPL21P122, SDR42E2, EIF3KP3, AGGF1P9, RP13-444K19.1, RP11-820K3.3, AL132640.1, FFAR1, RP4-799P18.5, NDUFB4P12, HIGD1AP12, CTC-398G3.1, RPL30P11, ILDR1, RPS26P43, HCG4P11, MTCO3P8, CYCSP28, RPS15AP1, DIRC3,
RPL31P12, EIF1P1, RP11-268I9.4, RPS15AP18, LGALS7B, NCF1B, RP11-366M4.15, AC025750.5, RPL31P7, RP5-1174J21.1, CTD-2299I21.1, SNRPEP5, HMGB1P19, ASGR2, RP11-410C4.1, HMGN2P24, CICP12, CEACAM4, WNT10B, CYB5AP4, RP1-273G13.2, H3P36, UBE2V1P3, CST5, RP11-174N3.4,
POLR3GP1, RP11-1094M14.7, RP4-814D15.2, RP5-1118D24.2, ZNF17, AF241726.2, TCHH, RPL18AP15, TRAJ50, RNF43, C1DP2, AC007389.2, FAM133CP, ZNF569, RP5-882O7.1, AURKAP1, GZMA, AC006042.8, TERB1, RPL35P6, LAMTOR3P2, SLC39A5, RP11-480N24.4, ARL6IP1P2, SLC18A2,
RPL23AP38, C1DP3, FAM178B, SRRM1P3, AL049794.1, RPL23AP16, AC068044.1, CYP21A2, MED28P4, CTD-3066C23.1, TTLL10, LYSMD2, SYTL3, RP11-457M11.6, IFITM8P, RP11-78H18.2, RP11-214O14.1, RP11-973N13.5, RP11-699A7.1, EIF4A1P12, CHMP4BP1, RP5-875O13.6, RP11-388B24.4, ZNF679, EIF1P6,
RPS20P1, AC108059.2, RP11-3K24.2, RPL31P28, FTH1P22, TEKT3, A1CF, RP11-15P13.1, RPS27P20, PCDHB15, RP5-828K20.1, ZMYND15, GPR42, TMSB4XP2, BIK, AC007906.1, TRGV4, MS4A2, AC007679.4, FAT2, RP11-158D2.1, ATP5MKP1, FUT3, RPS17P14, IL2,
PAEP, AL355480.4, WNT10A, RP5-1099D15.1, RP11-10F11.4, BP-2168N6.3, HMGN2P30, NDUFB9P2, RP11-302F12.4, CLNK, CYCSP20, ATP5PDP2, AC098831.4, RP11-443I9.1, RPL23AP19, HMGN2P10, BNIP3P1, ZDHHC11B, CH17-385C13.2, RPL34P18, MIA, FBXO16, RPS15AP17, PCDHB10, AC093142.2,
LINC03040, RPS15AP9, MORF4L1P5, NIFKP1, RP11-96L14.7, RP11-76H14.2, FASLG, LAG3, NOXO1, RPL31P35, MIOX, ELOCP29, NEU4, RASAL1, ELOCP33, HMGN2P3, PNRC2P1, DGKB, RP11-640N20.9, RP11-402J6.3, MTND1P27, VSIG1, SYCP2, GLS2, CFHR4

Transcription factor: EMX1 (empty spiracles homeobox 1)
